Organism: Homo sapiens
Source: GTRD 20.06 (part 4 of 18)
Method: at least one ChIP-seq meta-cluster of the factor in the promoter, -1000 to +100 bp from the transcription start site

Bound genes, continued:
C2orf92, DLEC1P1, ENSG00000244158, ZNG1C, MRO, SNRPEP8, DEFB133, AL078590.1, LRIG3, TRAF3IP3, OLA1, ENSG00000214560, CD27-AS1, MYOZ2, KCNH6, RPS7P11, PATL1, ENSG00000224358, IER2, ENSG00000237923, SERPINA7, GDI2, TANC2, APOH, PDF,
AC008940.1, RNU6-673P, CCL25, TMEM231, AC133794.1, AL512488.1, MIR6839, MIR3684, MLLT6, CAPRIN2, AC024075.3, PLAT, SUPT5H, ENSG00000271538, RNU6-187P, RN7SKP1, SACK1H, ENSG00000278962, RNU6-1277P, RBPJL, ISCUP1, ATP5PDP3, TEX47, DDR2, SNORD3E,
ENSG00000283479, TTC23L, ENSG00000175170, ENSG00000280140, ENSG00000235463, TRIM23, AC016751.2, KRT8P28, LOC102723413, LOC100422641, MIR135B, PACC1, RELL1, ENSG00000235186, IRX6, BEND3P2, NOC2LP1, DQX1, ENSG00000279362, LINC01490, HNRNPH2, LINC01732, NDUFA8P1, AC016027.1, TRPV3,
ENSG00000260991, RN7SL602P, RNU4-92P, SLC3A1, AHI1, NCAM1-AS2, PSMC6, AL596325.2, RPS2P7, AC009558.1, N4BP2L2, AC109462.1, IQCK, LOC124900307, ENSG00000251284, TLE2, ENSG00000264164, AC007950.2, AC015922.2, SLC2A2, ENSG00000228624, BOLL, LOC100288484, CEP44, RN7SL314P,
AC106744.2, INO80C, ENSG00000237396, AC006581.2, RNA5SP262, ENSG00000228350, BMP8A, H4C3, MCMDC2, AP001021.2, LOC105370947, HPS3, ZIK1, LACTBL1, IGHD4-17, MYT1, RPS7P3, ENSG00000230457, LINC02755, LOC124900247, TGOLN2, CCDC172, RN7SKP192, ENSG00000267317, LOC101928230,
RNU6-989P, ENSG00000262566, HNRNPAB, RPS24P6, LOC105370781, LOC101929413, ENSG00000273628, PAIP1, STX16-NPEPL1, RNU6-1151P, OR10R1P, AC007497.1, MTND1P21, LOC124900320, ENSG00000225066, ENSG00000235937, AC027688.1, MOCS1, RPL7P39, ENSG00000256350, LINC00635, KRT8P5, TLCD2, INHBA-AS1, SLC12A3,
ENSG00000244422, SLC9B2, ENSG00000212555, MIR4669, AC090527.3, ENSG00000269486, OR2S1P, DICER1, AC132825.3, MID1, CENPS, SNRNP48, RHOT1, PHYHIPL, ENSG00000237620, SP140L, HOXC11, AC087164.1, TUBB3, RNU2-13P, ADAM21, RNA5SP278, BMI1, ENSG00000257894, RPL17P1,
RNU6-901P, AC011468.5, FEM1C, RBM15-AS1, ENSG00000260747, MXRA8, ENSG00000235386, PRRC2A, ENSG00000218574, ENSG00000219926, RPL23AP11, ENSG00000258967, RN7SL589P, NUP37, DDX4, PPM1N, MARCHF6, MCM9, ENSG00000248444, ENSG00000228348, FAM20A, ENSG00000272021, CTBP1-DT, PITPNC1, TPH2,
GALNT6, MIR4688, ENSG00000227073, SNORA1, TRAJ13, FBF1, ENSG00000263126, BASP1, BCL3, ENSG00000224556, GRPR, MAF1, SCG5-AS1, R3HDM4, AL513314.2, HMGCLL1, IGBP1, AL360182.2, ZNF573, AL390728.6, RCBTB1, LOC124900314, ENSG00000234332, ASB11, RPL21P128,
FAM237A, EFNA2, RPL7, CBX5, MZT2B, PPAN-P2RY11, ENSG00000258101, AC091153.2, LINC01550, AC023632.6, AC022441.2, AC092807.1, DPRXP2, RN7SL44P, ENSG00000228407, MS4A6A, ENSG00000202344, FAM76B, ENSG00000240800, HNRNPA0, ZMAT4, ELMO3, AC105227.1, ENSG00000215096, EIF4EBP3,
ENSG00000255292, ENSG00000280155, DLEU2, ENSG00000219627, RASGEF1A, ENSG00000260282, SEMA3G, TMEM102, LOC124900245, EHBP1, AC004542.1, DNAJB3, MIR1202, TOMM34, ENSG00000276586, ZNF818P, ENSG00000240006, RPL17P2, AL356108.1, ENSG00000238225, AC106875.2, LOC101927237, ECE2, ADORA1, SFXN2,
OR52M1, ENSG00000180867, ENSG00000267409, UPP2, MAP3K7CL, MIR4473, RNF169, FAM187A, RPL4P4, RNA5SP532, AC010451.1, ENSG00000213540, CTXND1, LILRB4, RN7SKP265, ULBP1, MRGPRG-AS1, RNF133, POLR1E, LINC02446, UGT2B11, AC106864.1, RN7SKP92, AL162274.1, CCDC146,
AC040174.2, TPT1, AC069133.1, ENSG00000279894, ENSG00000273297, DANCR, ENSG00000230427, DNAJA2, LINC01003, CRHR1, ANKRD18FP, PTCD2, OTULINL, ZPBP2, RNU6-694P, CYP4F2, RNU6-532P, MCM3, ANKRD61, MATN3, KLHDC7B, MAGEB1, ECHDC2, ZKSCAN4, HBAP1,
LRRC45, GLTP, RPL17P9, OR5F1, BTK, ENSG00000223635, ZNF776, ZMYND8, C4BPB, AL133215.3, AOC1, ACY1, ENSG00000179038, ENSG00000258507, RPS21-DT, ENSG00000232750, AC010485.1, TSPAN1, DNAH10, MIR4507, ENSG00000271701, LINC01797, CCL3, ENSG00000226912, ENSG00000224071,
AC079031.1, NTPCR, SEPTIN9, SLC19A1, RN7SL714P, ENSG00000253421, MAPKAPK3, TSKS, ENSG00000274520, AL117335.1, PATL2, LOC107984010, SERTAD4, MIR127, ENSG00000225511, ENSG00000256148, BX640514.1, MRS2, ENSG00000263787, RNU6-914P, AC021382.1, PKD1L2, OR10A5, LOC100132280, ADPRS,
SIAH2, EIF4B, LCN6, SLC5A4-AS1, ENSG00000267032, BICD1, LOC100129527, COL20A1, SLC9A9-AS1, ENSG00000258665, TP53I11, LINC01777, AC087362.1, MIR3199-2, MIR920, LOC105379350, ICMT, MIR3668, SEPTIN7P2, STK39, LINC00494, AC104170.2, LINC00467, ALPL, ANKRD52,
AC073094.1, ENSG00000251288, AL136985.1, CDC5L, ENSG00000224104, ENSG00000250600, DUSP5, AMY2B, ADGRV1, MROH2B, SART3, CDHR1, AP001178.1, RNU1-55P, AC004895.1, AC009320.1, RNF220, ENSG00000145391, ENSG00000250828, ASPHD1, KIAA0319, RBMXL1, COL7A1, MTOR, ENSG00000221990,
LOC124900378, HHIP, ENSG00000213514, MYRIP, AC090572.3, HAVCR1P1, ENSG00000243368, UBE2Z, LINC01498, ENSG00000239453, CDC42SE1, DCAF16, AC144833.1, MIR887, PLVAP, ENSG00000260493, POU3F2, FLCN, RNA5SP382, EWSR1P2, AL137220.1, ENSG00000224110, HOMER3, ENSG00000248114, ENSG00000275437,
MRAP, ENSG00000248235, COX15, ENSG00000232296, LOC101927708, SMAD6, LOC100421160, AP005262.2, ENSG00000279415, RNU6-730P, HNRNPH1P1, SDSL, ENSG00000237874, NUTF2P5, ENSG00000224195, AL136038.2, NPM3, AL359551.1, NFYB, ENSG00000244245, GALR2, ENSG00000279959, VPS25, TFB1M, PPP1R9A-AS1,
UBE2Q2P13, BPTF, MMP23B, ENSG00000248590, AC025576.2, PTER, ENSG00000269054, TBC1D32, AC127502.2, LTN1, ENSG00000279311, AC005703.1, PPDPF, NRAL, RPL36P17, SLC25A24, ACSM2B, ENSG00000223608, ENSG00000259725, GIMAP8, ENSG00000230323, SCN3B, UNK, OPALIN, ENSG00000280414,
SEPTIN3, ENSG00000233933, NDUFAF5, H2BC3, GP5, AC104472.1, DENND6A, ENSG00000280022, ENSG00000213866, TRGJP2, ITGA4, AC093484.2, RN7SKP256, MIR5705, TOPBP1, MAX-AS1, MIR548O, RHPN1-AS1, NADK, RNU6-892P, XRCC6, LINC00973, AL365205.4, ENSG00000279030, XBP1,
STRN4, GSN, RASSF3-AS1, ENSG00000258930, PPM1L, ADAM3B, ENSG00000279505, GREB1L, ATP13A4, ENSG00000257658, LTBP1, AC008750.4, ENSG00000279491, RN7SL831P, AC008517.1, ENSG00000226507, PPIAP17, KLF4P1, EIF1B, PTGES3L-AARSD1, IGFBP4, RN7SKP158, VTI1A, ENSG00000164053, ENSG00000236646,
AZGP1, MYOT, SYK, SLTM, MTATP6P4, ZNF644, TRAJ45, PLPPR3, CCSER1, ENSG00000243403, AC005722.4, RIT2, AC006460.1, ENSG00000228364, AC026108.1, RNU1-56P, AC063979.2, ENSG00000247844, CCND3P2, CEMP1, OGDHL, IFITM2, MIR199A2, ENSG00000258071, AC104777.2,
L3MBTL2, LOC105370769, ZNF35, AL020994.1, ENSG00000120709, SNORA30, ENSG00000228175, ENSG00000215154, AL138733.2, IMPACT, OSBPL11, AF230666.1, AL157414.2, BPNT2P1, LOC124900267, ENSG00000228600, MIR6877, ENSG00000185031, CRLS1, H3C4, SRCAP-AS1, ENSG00000259983, PMP22, ENSG00000273731, ENSG00000254668,
MIR4317, EHF, VN1R76P, LOC100288510, UBE2N, ENSG00000229747, FBXO38, LAMTOR2, AC019103.1, ENSG00000254197, GABBR2, AC013391.2, CCDC190, ENSG00000262470, ENSG00000252296, SPEG, C8orf34-AS1, CCL7, MS4A13, AC004233.1, ZNF101, MIR4284, COX4I2, PRKACB, LINC01221,
SOD1P3, AC010333.3, ENSG00000231565, NT5C1B, DBF4P3, AL110505.1, RNU2-72P, AC104063.1, PNMT, LINC02744, MIR4497, LINC02525, RPL6P27, ESX1, ENSG00000234636, LINC00856, ZNF655, DNAJB4, KCNH5, RN7SL117P, AC137932.3, SNORA26, ENSG00000227014, CEP15, SMCHD1,
ENSG00000232813, ENSG00000256591, ENSG00000237745, SLC35F6, YLPM1, ENSG00000279133, KRTAP5-5, LOC124900517, ENSG00000267552, KLLN, AP001476.1, ADCY9, AF129408.1, ENSG00000253785, ENSG00000275448, MAP2K6, UBE4B, ENSG00000254992, LOC124902815, PXN, MEIG1, NR5A2, IGBP1C, ANAPC15, AC027682.3,
RN7SL26P, LINC02406, AC104653.2, SLC4A1, RRM2P2, YWHAE, RNU6-231P, CDK8P1, EPN2, NUDT6, ST13P4, WDFY4, AC015853.2, GPT, TRAV32, PCDHA3, TBCB, CDH17, ENSG00000279810, ADSS1, ENSG00000279598, SLC20A1, RNA5SP150, ENSG00000242686, OVGP1,
MTND4LP20, ENSG00000244286, OR1S1, ENSG00000204365, RFTN1P1, ENSG00000279601, RN7SL521P, ENSG00000231653, AP001505.1, ALS2CL, AC092435.1, RNU6-433P, MIR1267, RPL21P50, ENSG00000254065, FMO9P, LINC03013, RN7SL293P, CCDC102A, RPS3AP28, EDF1, Y_RNA, ENSG00000277124, AC243585.2, ENSG00000230965,
ENSG00000239227, SFT2D2, LINC03021, MACROH2A1, ENSG00000274977, AC091544.4, DMWD, KRT8P14, FNDC10, AC008592.2, PLEKHA5, ENSG00000259191, TUBA1B, AC016822.1, MRPS24, ENSG00000231470, TMC7, EDC3, GNB5, DDX59-AS1, AC091979.1, NRBF2, ECD, H2BC11, AGO2,
CMC4, CCDC175, RN7SKP183, LOC124908058, LOC124900558, KIF23, CES4A, SNORD86, CKS1B, ELFN2, RNA5SP212, AL161457.1, ENSG00000214890, MIR298, MIR5579, RIOX1, RNU6-223P, PROCR, PRKCI, CELF2, TSKU, PDXP, KDM6B, LOC100420347, ENSG00000266149,
RNU6-1288P, CLCA4-AS1, ENSG00000233327, ENSG00000241846, MRPL13, SORL1, MIB1, CCDC196, ENSG00000215023, CD52, ENSG00000265799, MINAR2, RSPH1, ENSG00000218512, MR1, LINC02907, AL031593.1, ZNF816, SCNN1B, GPC1-AS1, CPB1, PCDHA9, ENSG00000258406, RNF167, SAP30BP,
TRIP11, LOC100288097, AP003385.3, ENSG00000280295, ENSG00000262067, CATSPERQ, UROC1, TTC1, MB21D2, AL357936.1, ENSG00000268067, MRPL2, NUDT19, ENSG00000266904, LOC124900422, RN7SL14P, AC012588.1, PRSS54, SULT1C2, KRTAP9-6, PABPC4, MYLK2, ENSG00000255641, CCKAR, FNDC1-IT1,
ENSG00000230612, XYLT1, ENSG00000228215, ANXA9, SLC17A2, ENSG00000274064, ENSG00000236535, ENSG00000274004, HTRA2, LINC02691, NAGPA-AS1, LINC00474, AF096876.1, SLC15A4, CCDC107, ENSG00000225118, LOC101927839, KRT40, HOXC12, ENSG00000249378, ATP6V0B, ENSG00000227438, AL117328.2, ENSG00000250913, ENSG00000229093,
ENSG00000279265, HYCC2, AC010504.1, LCE3C, SCARB1, ENSG00000247903, MIR361, AL109930.1, WDR5B, SMOX, RNU6-944P, ENSG00000229744, ENSG00000268186, LENG9, MT1M, AP000915.1, UGT1A6, ENSG00000255236, CIDECP1, ENSG00000239238, LINC00539, USP5, ENSG00000258830, EQTN, HAGHL,
KCNMB1, ENSG00000259228, NOL9, SMIM47, ENSG00000229694, ENSG00000255493, ENSG00000267332, AP000534.1, RN7SL471P, ENSG00000248909, TRIM51, RNU6-1315P, ENSG00000257531, FHOD3, KNOP1P2, RNA5SP493, AC034223.1, AC103796.1, AL117339.4, ZBTB25, ENSG00000229360, PDE9A, SLC9A3-OT1, MEIOB, CT69,
FAM81A, RAB5IF, GREM2, RPS28, AC243547.2, GBP5, DNM1, AL357558.1, RNA5SP273, MSH6, STAM2, AC106037.3, CCDC134, MIR4539, DEFB113, LTV1, TAS2R62P, ANKRD20A8P, AL138966.2, ENSG00000250424, IRAK1, FAM184A, ENSG00000236514, AC007686.2, AC026461.3,
ENSG00000235084, CASP1, FOXL2, ZNG1F, SUMO2P15, MIR802, PRELID3BP8, MICALL1, IFNW1, RNU6-1012P, ENSG00000231417, AL138995.1, RPL21P99, AL691482.3, JOSD2, CD109, RCN3, NFIA, ENSG00000278400, TMEM267, COPS8, EPIST, ENSG00000279366, SHC1, RN7SKP57,
MS4A6E, SEPTIN7P8, ZNF287, AL606519.1, ENSG00000259615, C11orf86, RAB22A, RASGRP1, AQP6, TTC7A, LOC124904802, LOC117779438, RNU6-180P, RNU6-293P, KCNK10, AC027601.4, RPL27AP6, IFNA8, AC008738.3, RAB21, GAPDHP54, TGFB2, ENSG00000249916, OR4V1P, F13B,
TRAJ50, TOX-DT, HMOX1, MIR1587, ALLC, BRF1, POLE4, MED15P5, INTS12, AC129510.1, ENSG00000232901, ENSG00000237460, NDUFB9, COPS5P2, ITGA2-AS1, AL359232.1, SNORD87, RPS4XP16, ENSG00000225386, AL158211.4, RNU6-177P, PVALB, ENSG00000249876, ST3GAL6, ENSG00000213999,
WDR89, METAP1, GINM1, RPL5P19, ENSG00000270289, EMG1-1, PSMB2, FBXO10, ENSG00000253940, AC016396.2, LINC01984, SLC68A2P, SALL2, AC008040.5, FOXN4, NOTO, EML1, LOC124900775, ENSG00000270541, AC136424.2, ENSG00000251730, ENSG00000260156, ENSG00000238143, ENSG00000236199, AL121790.1,
ENSG00000249249, SHISA6, LMOD2, TRIM71, AC100832.2, NPLOC4, ENSG00000239351, RN7SKP22, LOC101929268, ENSG00000274647, MRM3P1, RN7SL430P, LINC01538, OR2L1P, SFXN3, AC006288.1, PTPN12, ENSG00000235237, AC091917.2, PIGU, ENSG00000187988, AP1AR, RNY4P24, AL133268.3, AC114488.3,
LOC124906892, AL135923.1, ENSG00000279487, RNU6-863P, ENSG00000278842, AC116609.2, LINC01479, AL139099.2, ENSG00000267355, C10orf143, RDH10, L2HGDH, ENSG00000235278, IGHV3-15, EIF3IP2, FAM217A, OR10J4, AL161668.2, OR52S1P, SLC2A13P1, H2BC8, RPS2P31, AL391834.2, TNFSF9, DEFB114,
PDIA5, MRPL37, PANX3, EVPL, RN7SL392P, AC025437.4, RIN3, ENSG00000237525, ENSG00000224260, AARD, SNORA28, AC019080.4, RPS8P1, ENSG00000259550, ENSG00000229853, ENSG00000273259, ENSG00000237637, ENSG00000258740, TSNAX-DT, SOX11, NOL7, VWA8, HERC3, VPS4B, ENSG00000227607,
AP3S1P1, ENSG00000278987, RNU6-1013P, ENSG00000265060, DHRS7C, ENSG00000227682, SKA2, ZNF420, LINC00968, ENSG00000261614, CST5, AL359649.1, STUM, AC062039.1, CD1C, ENSG00000228043, AL162497.1, ENSG00000283331, ENSG00000249600, ENSG00000226193, ENSG00000249050, ENSG00000276828, MIR576, RPS3P6, MARCHF4,
DNM1P46, ENSG00000220924, ENSG00000248422, ZNF623, CLIC1, MIR3178, ENSG00000231136, ENSG00000259677, ENSG00000278773, ENSG00000279638, ENSG00000224897, RPL36AP48, LOC105371762, AC130710.1, MTCL3, ENSG00000240974, ENSG00000279004, RN7SL285P, AL390866.1, RNU6-542P, LOC100131553, ENSG00000254454, CRPP1, LOC100422267, AC125807.2,
LINC01204, SNORD92, ENSG00000200084, KIFC1, DHCR7-DT, HPCA, RNVU1-4, AC113331.1, LOC124900296, AC112496.1, CINP, DYRK2, PRICKLE1, AC009229.2, LINC00459, MATN1, CLCN5, RPS2P32, ENSG00000267658, EIF4EBP2, RPL35AP37, AF130359.1, ENSG00000276141, ENSG00000205414, SIGMAR1,
KRTAP4-1, AC026691.1, PABPN1, SLC15A5, ENSG00000203416, ENSG00000225365, ROR2, ENSG00000217027, RPL31P13, LOC105369187, ATN1, AC006483.2, UGT8, AP005131.6, ENSG00000214106, RNU6-375P, LOC124901990, ENSG00000279625, GSG1L, PLAAT1, IFNL1, ENSG00000204894, ENSG00000260148, AC092811.1, ENSG00000271482,
ST18, AC008440.3, ASPH, ACKR5, OTUD4, TP53AIP1, RPL17P30, AC122134.1, RPS15A, ENSG00000213403, ENSG00000268148, HACD4, ENSG00000280310, SLC6A19, FPGT, ENSG00000253144, MGAT4EP, ENSG00000258120, TPI1P2, TAF8, FKBP9, IL4I1, ENSG00000229911, RNA5SP270, ZNF619,
AC096644.3, NOM1, AC037486.1, DROSHA, AL590068.2, ENSG00000253394, MAFB, MASP2, ENSG00000279218, TNFRSF17, GHET1, ENSG00000230572, AC005324.5, SEC22C, LCE1F, GTPBP1, AC133961.1, ENSG00000271474, LINC01837, LINC01954, AP001160.3, OR2AM1P, ENSG00000231441, PARD3B, ENSG00000267426,
SMARCA2, ANKRD55-AS1, ENSG00000249843, MESD, C2orf72, ENSG00000242771, ANP32B, DHODH, AC123912.2, ENSG00000270866, EDA, ENSG00000259381, ENSG00000164393, BBS1, ENSG00000280381, ENSG00000263307, ST13, ENSG00000278410, DUX4L16, ENSG00000225358, AL121772.3, ABCC6P1, UGT2A2, AL355607.1, LOC124900293,
ENSG00000280189, LINC00574, ENSG00000276107, FOXO3, AC008429.3, ENSG00000223822, SLC16A12-AS1, LRRC37A3, TCF4-AS1, ENSG00000229497, CRADD-AS1, SEC23A-AS1, ENSG00000213061, ENSG00000257666, HNF4A-AS1, PRDM8, ENSG00000262000, ELOVL1, RNU6-993P, AC026471.1, LINC02714, ENSG00000257802, AC091173.1, GTF3C5, RPSAP54,
MTND6P5, AC119427.1, ZDHHC20, MAPK9, MIR1286, EIF4BP2, TEF, LY6E, CIPC, INTS1, SBNO2, ENSG00000213234, MIR200B, DEFB128, TBX2, AP003117.1, ENSG00000283408, PTPN4, IL2RA, KHDRBS1, KDM7A-DT, SNX1, HNF4G, CALB1, LOC102723971,
AC135279.4, EXOC4, LOC122526780, ENSG00000226427, YIPF6, PRG3, ENSG00000252192, ENSG00000232121, ENSG00000253889, AC105137.2, AC006141.1, AP001547.1, RNF139-DT, ANXA10, AC010175.1, ENSG00000268455, CMYA5, NDUFB10P2, AC107308.1, ENSG00000231655, CTC1, KTN1, XPR1, MAP7D3, EXOC3L2,
RBM4, MIR629, AC080078.2, AC011495.3, ENSG00000228482, ENSG00000272772, ENSG00000278891, ENSG00000272800, ENSG00000214330, CLSTN2-AS1, LOC102723834, LOC124904137, EDIL3-DT, KRT31, BCL2, ENSG00000255504, AL359195.1, TCEAL1, ENSG00000237005, EVA1CP1, MSMP, CALU, AC096639.1, IGHV3-60, OR13C7,
ENSG00000233473, AC008601.1, OR52M2P, GIMD1, RPL24P5, RPSAP43, ENSG00000188185, ENSG00000211808, METAP1D, ARL5A, GINS3, IFNL4P1, AL355581.1, POR, ENSG00000228347, PUS3, ENSG00000226004, LOX, ENSG00000214546, ENSG00000253086, CACNG6, ECPAS, MIR3975, RTL8A, ZSWIM6,
ENSG00000231236, LOC124902081, HEATR5A-DT, LOC124900360, PSMC4, AC009996.1, SSBP3, ANKRD20A11P, LOC100420966, RN7SL75P, SEC61G, ENSG00000270858, RGR, AC018558.2, ENSG00000260992, ENSG00000266155, LOC124900430, LOC100129554, NAALADL2, ENSG00000283219, RNU6-176P, AC145285.2, ENSG00000279957, ENSG00000271275, RN7SKP85,
ENSG00000279917, PCDH10, RNA5SP482, MED13P1, IL18, NPAT, CLDN1, MIR5683, AC245452.5, RNA5SP90, MTCO3P39, REEP1, WDR1, AL161638.2, NMU, YPEL4, LSM8, ENSG00000238021, ENSG00000265472, LOC105371046, CFAP251, MIR3689C, MT3, MIR5702, CCDC18,
LOC100420534, SYT5, SMIM15, TMCO2, ROR1-AS1, RPS18P10, AC104002.2, AP000808.1, AC027243.1, MYO1C, RNU4-21P, METTL2A, LZTS3, LOC100419642, PVALEF, SLC24A2, CRYBG2, ADGRA1, PUM3, CYCSP55, ENSG00000229707, ENSG00000271251, LPGAT1-AS1, COX6B1, DNAH5-AS1,
AC120349.1, RNU6-449P, GPR153, AC111149.1, RUSF1, AL391834.1, GH1, AC096996.2, NFKBID, PPME1, SS18L2P2, SURF2, ENSG00000223375, PRR25, AC009743.1, ENSG00000278972, RNA5SP294, NOD2, ENSG00000280262, RNU6-41P, AC009468.2, ENSG00000224670, ENSG00000271380, QSER1, EIF2AP2,
GAREM2, TAF1D, LINC02815, FGF13-AS1, ENSG00000254733, ENSG00000261782, ENSG00000235647, ENSG00000253549, AC092068.3, MIR563, PIK3CD-AS2, ENSG00000273331, RRAD, ENSG00000256627, AFAP1-AS1, RNU4-53P, AL513285.1, CFAP95, CAND2, NFATC2IP, RN7SKP70, ENSG00000250398, ENSG00000237877, OR2D2, AC011825.2,
ENSG00000280473, SIX2, TRPC6P8, ZNF524, MT-TD, SARNP, RPSAP38, MRPL49P2, PPP2R2B-IT1, BMS1P4-AGAP5, GABPA, COPB2-DT, SCML2, AC025752.1, ENSG00000233542, TAFAZZIN, SPON1, ENSG00000228019, IMPA2, MIR4491, RNF19B, OR4G1P, ENSG00000230309, ENSG00000242770, ENSG00000279538,
AC124067.4, MCL1, CST4, OR51D1, CENPB, OGG1, PCDHAC1, ENSG00000269755, LRMDA, SLC22A17, AL133410.1, QRFPR, RPL27A, TMBIM1, ENSG00000277509, ENSG00000246095, AC080188.1, ENSG00000260475, MIR30A, RN7SL862P, TP53RK, ENSG00000228036, AL445190.1, ENSG00000213697, EZR-AS1,
AC004817.1, PCDH15, ENSG00000280268, AL772337.2, RNA5SP259, SPATA21, MIR148A, ZNF969P, ENSG00000259013, OXR1, ENSG00000232482, SAILR, AL359697.1, CORO7-PAM16, IFI44, ENSG00000203709, AP001266.2, AP006623.1, RNU6-1131P, UNC79, CSDC2, ENSG00000259353, VAMP5, AC100778.3, ENSG00000279443,
SLC26A1, TRAJ48, LSP1P1, KLRD1, GPR3, C1orf105, LARP7P4, RPL13AP, ENSG00000258215, LINC01825, CEP20, MIR6766, RNASET2, ZNF587B, MIR6876, FBLP1, SCRT1, U2SURP, MOB3B, CPNE8, ENSG00000266101, ENSG00000235559, RPSAP19, DEAF1, RPL7P7,
CAP1, SUV39H1, AL135908.1, RPS26P9, HELZ2, RNU6-524P, RN7SKP185, ENSG00000237940, ETNK1, ENSG00000263731, OR5P1P, SLC25A1, MAP7-AS1, RPL34P16, SCG3, SYNPR-AS1, ENSG00000279473, MIR561, RNU4-25P, LOC101929538, MIDN, STEAP2-AS1, CRISPLD1, SHD, LOC105370787,
PAGE2, ITIH1, AL132712.1, EFCAB5, SLC7A1, SAP30L, USF1P1, MIRLET7D, KRT18P4, RGN, LOC283683, ENSG00000238254, ENSG00000225787, AL390860.1, USH1G, TPCN1, PPP1R1C, ZC3H3, STAT4, TUBA4B, ENSG00000258175, VENTX, DNAH5, LOC124900225, LOC124900208,
SKAP2, ENSG00000260209, RFPL2, MTND1P16, ADAM11, MAFK, MIR3688-2, AL050343.2, HMGB3P22, RNU2-25P, UBE2I-AS1, RNU6-677P, LLPH, ENSG00000256672, ENSG00000270714, FGF13, CCAT2, UBTF, RN7SL538P, OR10K2, GSTO2, RNU6-1316P, SMIM20, NETO2, CYP2E1,
LYST, IGHD1-7, ENDOD1, ENSG00000219575, TRIM26, AC096736.1, CFAP298-TCP10L, MIR4435-2, ENSG00000271240, AC009318.3, ENSG00000234204, SNORD50B, GRM2, ENSG00000278180, AC024619.2, ENSG00000225297, EPM2A-DT, ENSG00000256378, RNU6-441P, CYBC1, AC005332.7, FXYD2, RAVER2, RIPPLY2, LINC03052,
FAM184B, LOC124904152, ENSG00000280152, DENND2C, AC020656.1, RNU6-639P, LINC00907, MIDEAS, RNA5SP229, MROH3P, CXCL16, PPP1R9A, RPL35AP17, LINC02503, RNU7-67P, LOC124905268, RPL26P13, ENSG00000231991, SORD2P, RPL19P20, AC009336.1, CSRP1, GOLGA8B, MCTP1, ENSG00000250771,
SNORD116-24, GTF3C2, CDA, CACTIN, INVS, ENSG00000233255, RANP9, ENSG00000184423, CLSPN, DCC, OR1F12P, CHRM5, LOC100133127, BICD2, PPP1R8, ENSG00000254119, PLCL2, RPS26, KCNH7-AS1, TRAJ19, PLA2G2C, CHST6, ENSG00000262660, CIMIP6, AC007948.1,
LRP2BP-AS1, AC026954.3, ENSG00000225473, ENSG00000234168, ENSG00000267036, ENSG00000224465, LYZ, NEK9, ENSG00000256424, TVP23CP1, KCTD10, BBLN, MMUT, OR8G1, IGHVIII-5-1, NUDT19P5, ENSG00000256464, MRGPRF, AC106738.1, TENT4A, ENSG00000279593, RPL27P5, UBE2R2-AS1, EIF4A2P5, STK31,
MIR3942, LSM14A, ZNF598, TRIB2, RPL35A, ACVR1B, SELE, VPS33A, AC096745.2, ENSG00000279324, LINC01495, GNAI1, PCDHA5, ZNF433, ENSG00000254100, INTS4, MIR933, DPY30, PPP1R14C, ENSG00000244292, NPHS1, ENSG00000259054, DKK2, TRAPPC13, ENSG00000236596,
SERINC1, UGGT2, SIRPG, CBX7, RNU5B-1, EIF1AX, GFRA2, ENSG00000231184, LINC01503, ENSG00000251635, LINC00106, ENSG00000267517, ZFYVE19, C1QTNF2, ENSG00000235051, ENSG00000231302, UBXN8, RPA4, RNU6-327P, ENSG00000270532, ENSG00000224160, ENSG00000267497, ENSG00000262962, ZNF669, ENSG00000279071,
MTND3P6, ENSG00000231931, GNAT1, SHPRH, COL24A1, LOC100419562, HSF5, AL355312.2, AC018695.4, RN7SL198P, RNASE1, DNAJC14, AL162394.1, BMPR1A, BRWD3, ENSG00000238324, AC022778.1, AIMP1P1, MS4A12, TTLL8, RARRES2, AP003171.1, DNAJC17, Z82217.1, ENSG00000236257,
ENSG00000261029, OR2A7, SCAMP2, RPA3, AC034102.6, AMD1P1, HSF1, MIR4432, DGKB, ACO2, ENSG00000255807, ENSG00000272237, ENSG00000224769, AL133457.1, ENSG00000230043, OR52E6, TMPRSS5, ATP6V1G2, ZNF317, ENSG00000227304, AC138230.1, PIGH, CHMP5, ENSG00000215905, MIR539,
SNORA5C, SAPCD1, THOP1, TPRG1LP1, IL27RA, ENSG00000204293, SRGAP2, LINC02330, MIR3689D1, FAM153CP, LOC107985688, AC009411.1, MNX1, DCTN6-DT, AC026471.4, KMT5AP2, GOSR1, OTULIN-DT, AC106795.2, RPL17, STARD13-AS, AL139120.1, AP000233.1, PLS3, ENSG00000254433,
OTOP3, ENSG00000265008, SNTN, IZUMO2, TSTD3, AC245041.2, THOC5, KCNJ9, YPEL3, ENSG00000240463, AC090518.1, CCDC158, IGKV1-12, CD300LD-AS1, AC135782.3, PCDHB12, ENSG00000259380, ENSG00000266929, PDP1, LINC02733, CD300LD, ENSG00000237389, RECQL5, HOXB-AS1, SNRPG,
FBLL1, ENSG00000230813, RN7SKP172, ENSG00000234515, ENSG00000233871, WASF2, ENSG00000279940, AKR1B1P1, BUD13-DT, IGHV3-36, CUL2, AC005540.1, NECAB1, MIR128-2, DERL3, NBEAP4, ENSG00000214035, ILK, ZNF681, SOX8, CA15P1, ETV3, OR2B2, RPL36AP26, RFWD3,
SMARCC2, PPIAP52, RPS16P4, LUZP1, RNU7-6P, SLC7A8, RBP5, NCS1, RNU1-125P, RNU6-253P, ATG16L2, RPL21P58, DPY19L2P4, CTAGE10P, ENSG00000278193, KAT6B, FDPSP9, RN7SKP117, HPGD, ENSG00000233705, CRX, SERPINB4, SH3PXD2B, CHODL, MIR4706,
AC105094.2, CCNL1, CEP131, MIR6833, SMARCE1P1, CTNS, H3P19, ENSG00000279089, SLC16A5, VPS13B, AC074131.1, ZNF252P-AS1, JPT2, AL031275.1, RNU6-741P, RAB20, BLTP3B, PPP1R3E, RCC2, CD2BP2, OR52H2P, AP003123.1, AL162412.1, CHST14, RNU6-527P,
BET1, ENSG00000278589, ENSG00000220831, ENSG00000228122, ENSG00000233971, TNNI3, ENSG00000253822, CLDN19, GREB1L-AS1, SRP54, ACSL4, TMEM220-AS1, TKT, AL356488.2, ENSG00000257065, HTR3C, PI4K2B, ENSG00000262539, AATF, DEFB126, LINC02511, LINC01410, TRBV21OR9-2, LINC01474, BNC1,
RPL21P9, LINC01564, TMEM185B, ENSG00000225039, ENSG00000249562, ENSG00000249540, AC090578.2, ENSG00000251484, RNU6-351P, DLGAP1, ENSG00000262526, DRD2, EPM2AIP1, AC119424.1, AC008083.3, PPP4R4, FMN1, ENSG00000235211, CAPNS1, ENSG00000253496, ENSG00000236187, ZKSCAN8, DENND6A-DT, LINC02851, ENSG00000280326,
NEU1, LINC01256, ENSG00000251529, AC084706.1, KCNIP2, TNNT2, ATP6V1A, TREML1, MRGPRE, ENSG00000228040, COX6A1P4, DEPDC4, WIPI2, VPS35P1, ENSG00000237329, SMARCD1, GPR158-AS1, ZNF674-AS1, ENSG00000228437, AC025162.1, ENSG00000261348, PSMB1, SNORD33, MIR548H5, AC104640.1,
ENSG00000228283, SLC67A1-AS, MT1A, ENSG00000267475, LOC124900375, LOC101928014, ENSG00000273341, AL035250.2, MYB, MYCN, LINC01586, CDC14B, ENSG00000235901, ENSG00000183239, AC011369.1, AC139149.1, AC012150.1, PALM, RNU2-33P, TMEM273, LINC02523, DYNLT3, EIF4A3, RCAN3, KIAA1191,
CNPY3, COA1, TTC4, TCEA1P4, NT5DC2, CCDC169-SOHLH2, ENSG00000215177, SCARNA12, ENSG00000274755, AC073176.1, ATG5, LINC01999, SLF2, AC015712.1, AP005136.3, AL513323.1, CBY2, ENSG00000232725, LOC780529, C3orf38, SMIM45, CLDN6, LOC105369329, LINC00158, P3R3URF,
SLC25A43, ENSG00000263096, AC008805.2, ZNF331, LINC01680, HIGD1A, LOC105370586, LOC124904983, NRF1, ENSG00000278275, ENSG00000282502, SGCB, LINC00506, PPEF2, ENSG00000257847, DNAJC24, AC002059.1, OR2H1, ENSG00000251445, ENSG00000223745, LINC02650, PRKD3-DT, GNB3, PAWR, ENSG00000249330,
UBA1, XPOTP1, SYPL2, SPX, ZNF180, ENSG00000237169, MIR583HG, ENSG00000232238, AC096992.2, SNORA44, ENSG00000232546, GAB3, KIAA0513, ING3, SPTLC1P1, ENSG00000283299, RBM7, ENSG00000271612, EXOSC8P1, ADIPOR2, AP004609.1, ENSG00000279958, MIR4666A, ENSG00000163156, GHDC,
AC008080.2, ARMCX5-GPRASP2, DPY19L4P1, RN7SL807P, ENSG00000229386, RNU6-544P, VTRNA1-2, ENSG00000261711, MTDHP4, HOXB5, TNFSF15, ENSG00000217718, PSCA, B4GALT5, ZNF548, AL138690.1, ENSG00000274167, ENSG00000259068, ENSG00000222397, Z98885.3, SNORA68B, LRRC37A7P, ENSG00000242314, PPRC1, AL359715.2,
CCNG1P1, LOC105377329, ENSG00000253320, MOB1A, RPL6P11, MDH1B, RNU6-1287P, RNA5SP426, ENSG00000279489, RTN4IP1, RASSF4, KARS1P2, TRAV8-1, AC068721.1, ENSG00000231376, AGBL3, ASAP3, MIR4727, CPSF1, RNU6-998P, AC004691.1, ENSG00000212528, AC092994.1, LINC02418, BMS1P16,
ENSG00000223433, ENSG00000241889, ENSG00000279906, ENSG00000229213, CZIB, LRRC77P, HS3ST2, ABCF2P1, LOC124901508, AC010761.2, LOC392266, ENSG00000269153, DNAJB6P7, AC004771.4, TRPM8, NPHP3, ARF4, GIT1, PHF12, RNU6-1207P, AL023693.1, KCNT1, AC073050.1, SRSF4, ENSG00000281641,
SYT6, ENSG00000228477, ENSG00000244144, LINC00515, DTNBP1, LOC124904072, ANKAR, CCDC182, ENSG00000226472, NDUFS6P1, ENSG00000226952, TOP1MT, LINC00570, AC055764.2, ENSG00000258650, KCTD8, RNU6-120P, MIR6881, ENSG00000213237, WBP11P1, ENSG00000240216, WSCD2, SLK, SRFBP1, FLRT1,
PHF20, UBE2O, ENSG00000213875, ENSG00000241621, ORAI1, CRYZL2P-SEC16B, STARD9, RPL9P22, RNU6-1137P, VGLL2, LINC02210, IL9R, ENSG00000279453, ENSG00000275871, PCMT1, KYAT1, ZNF385C, RNU6-174P, ENSG00000182351, TRBV6-8, DNAJC27, ENSG00000205622, RPL13AP27, AC048382.1, SNX12,
NOL3, EDEM2, ENSG00000205215, AL360091.2, ENSG00000217557, ENSG00000280163, ENSG00000233070, DAXX, AL135910.1, LOC124900434, POLR3F, RPL23AP78, MTRR, ENSG00000263963, LOC110467523, ENSG00000254286, STAT2, HMGB1P33, CACNA1B, IGLV3-21, ENSG00000267396, CNTNAP2, RNU6-581P, PCDHGB9P, ENSG00000225905,
TMEM183AP2, ENSG00000257558, LOC105371559, ENSG00000234819, GPX7, TRIM46, BCS1L, ATP2C1, VAV3-AS1, ENSG00000278413, TMEM64, RBM46-AS1, TTC24, ZNF417, AC020917.2, IRX5, SNORD113-2, RNU5A-1, SLC41A3, ENSG00000250156, ENSG00000270919, WDR49, ARMC10, HID1, RNU7-96P,
ENSG00000274330, NDUFB9P3, AXL, KRTAP9-7, ENSG00000253196, SLC2A6, LOC101926907, LOC124900426, ENSG00000267699, TOX, FAM53B-AS1, ADIRF, AC005606.1, TPSP2, ENSG00000227938, CCDC146-AS1, ENSG00000279640, CD200, LOC441239, AC009120.5, ANKRD26P3, COL4A6, FOXP2, ZNF821, NME3

Factor: AR (androgen receptor)
